Gene set: ASAH1
Species: Homo sapiens
Database: Harmonizome dataset Pathway Commons Protein-Protein Interactions
Description: N-acylsphingosine amidohydrolase (acid ceramidase) 1. This gene encodes a heterodimeric protein consisting of a nonglycosylated alpha subunit and a glycosylated beta subunit that is cleaved to the mature enzyme posttranslationally. The encoded protein catalyzes the synthesis and degradation of ceramide into sphingosine and fatty acid. Mutations in this gene have been associated with a lysosomal storage disorder known as Farber disease. Multiple transcript variants encoding several distinct isoforms have been identified for this gene. [provided by RefSeq, Jul 2008] (NCBI Entrez Gene Database, 427)
Link: http://www.ncbi.nlm.nih.gov/gene/427
Set type: interacting protein
Association: protein-protein associations from low-throughput or high-throughput protein-protein interaction data
Measurement: association by data aggregation

Genes (1115):
RPL10, SCAMP3, SRPK1, PRTN3, EXOSC10, RAP2B, GYS1, NTPCR, EIF2B1, CUL4A, JAK1, ARHGDIB, NPC1, CAB39, PTK2B, EXOC8, HUWE1, P3H1, EIF3G, ARF1, UBE2O, GNA11, ULK3, KRT4, CLN5,
CHMP2A, STX3, ACAP2, COPS2, VPS4A, AP2M1, PPP1R9B, ANAPC2, GRWD1, PIK3R1, COASY, ALB, CDC42, SF3A1, PDCD4, XRCC6, GOPC, TPM3, HSPA8, PITPNA, RPN2, PDPK1, DCTN3, DHX9, IGF2BP1,
KRT13, KRT6A, SETDB1, MAP2K4, SUB1, MARCKS, YBEY, RPL3, RPS6KA4, PSAP, PRKAA1, PTK2, LGMN, PFKM, S100A8, COG1, S100A9, PIGK, ACTN4, ILF2, PDIA4, MOSPD2, MAD2L1, TNK1, LDHA,
RPS6KA5, PSMC1, NUP210, MSH6, DOCK6, MINPP1, CUL2, KRT10, AP1B1, ATP6V1C1, UPF1, VPS4B, SYK, TPBG, FASN, RAB5B, ATP6V1E1, NOP2, CACYBP, BZW2, LNPEP, COPB1, STK4, PTP4A1, MYO1C,
RPL13, MAPK1, NSUN2, SEL1L, ALPP, DSN1, CAD, ATP6V1A, PLEKHA7, CASK, CDC42BPB, RPS2, LTN1, IQGAP1, IQGAP2, GAK, RPS29, HEXA, MAX, SFT2D3, CDC16, CLTA, COPE, RANGAP1, PRPF6,
RHOA, ACTN1, URGCP, ATP2A2, BAZ1A, LGR5, SMC4, HNRNPA3, MYO7B, COL5A1, VTI1A, RAB17, MVP, RPL12, RHOT2, BAG6, RPL5, MYO6, SERPINB1, STX18, CHLSN, DCTN2, COPS3, PTER, RPS13,
RPL24, GNAI1, CASP3, STOM, ILF3, RAB18, YBX1, CAMK1D, SEPTIN9, EMC1, GNB1, RPS27, GSK3A, RAB5C, KLC1, VAMP7, GOLIM4, AAK1, AZI2, NUP50, PIN1, SAR1A, HGS, RPL7, STT3B,
EYS, LAMP2, HLA-C, MAPRE1, LYZ, FRMPD3, BIN1, SIK3, STAMBPL1, SURF4, CDK5, BTN2A1, BPNT1, MYH14, NDC80, EIF3L, VASP, TSPEAR, PPP4R3A, XPO7, DDOST, KRT77, ERO1A, TAP1, RANBP1,
IDS, ESYT1, RAB10, C11orf58, MARS1, PRPF19, SPC24, TREML2, STX4, HNRNPL, BZW1, SKP1, TUBB4A, NUAK1, ABCD3, PHB2, STAT1, FBXO22, SMG1, OSBPL10, PIM1, RAB6A, NCSTN, GNL3, PLA2G15,
GNAS, CFL1, CD276, HSPA1B, DHX15, SEPTIN7, PDCD6IP, ERGIC1, HSP90AA1, BUB1, GRIPAP1, TBKBP1, SF3B4, PIK3C2B, KRT7, RAB9A, RAB7A, FUBP1, SRP9, AP1G1, SF3B1, CAPN6, MYL6, CISD2, STXBP2,
DOCK5, GLYR1, SFPQ, VPS16, MAPK7, FER, GDI1, PLOD2, RPS6KA1, ACACA, IKBKE, TRIM24, SIGMAR1, WASL, PDCD6, NIBAN2, EIF2D, PRDX1, TXLNA, RPN1, HSPH1, SLC3A2, TUBA1C, EIF2B2, RABEP1,
GNAI2, DCD, LGALS3BP, NRBP1, RANBP2, YWHAZ, RPSA, MELK, CTNND1, ARHGAP8, MLEC, TJP2, PSEN1, IGF2BP3, ANAPC10, RPS16, STX16, TM9SF1, SLC25A5, VAPA, CSNK2A2, SNX5, PYGB, RPL8, GPA33,
CAMK2D, ACTG1, EXOC6, EPS8, SNF8, SCP2, SEC61B, DYNC1I2, PPP1CB, ARL8B, NSL1, FOLR1, EPPK1, M6PR, TNK2, COPS8, PKN2, ZFYVE1, HOOK1, KRT19, CDC27, DSC1, SPC25, MROH1, ADAM10,
SQSTM1, ATP6V0D1, OXSR1, MAP7, SACM1L, CDC23, SPTAN1, TCP1, MCM2, CLTCL1, VPS18, ZWILCH, RPL19, PLCD3, ABR, CAMK2G, BCCIP, DIAPH1, EHD1, ITGA5, PPP2R1A, VPS25, SLC30A9, MAPK14, TPT1,
SERPINB6, AIDA, GSK3B, VIPAS39, VTA1, CTSG, IGF2R, RPL31, UBC, ANXA9, EFHD2, DSTN, RAB43, RPLP1, SNRNP200, HSPA13, PDXK, KNTC1, RPL27A, SEC23A, PLEKHF2, RRAS2, ZFPL1, COG4, HNRNPR,
CENPV, DTYMK, XPO1, COPS6, EIF2B4, FIG4, POLR1C, CAPG, MYL12B, FKBP9, AGK, PPM1A, RAB14, HTT, RPL30, GBF1, RAP1A, PIGR, ATG5, PSMD3, NRAS, OLA1, MDN1, RPS9, TFG,
EWSR1, SEC61A1, RBBP7, KLC2, KIF5B, PRKAR2A, DOCK1, ADRM1, WASHC2A, ATM, UBQLN1, CDC26, BAZ1B, DNASE2, ELAVL1, NAPG, AIMP2, ITGAV, HSPA5, RPS8, COPS7A, RPS6KA3, RAB3GAP1, P4HTM, MYO1B,
AKT1S1, RAB8A, TRAPPC3, RPS24, PSMA6, BABAM2, CPNE3, GEMIN5, VAC14, ACP2, RPL18A, CKAP5, CYFIP1, EEF1G, STX17, EPHA2, ANXA11, ATP6V1G1, GLMP, PITPNB, ANPEP, PSMC4, MX1, RPS3A, PSMA7,
UBR5, RSU1, EPB41L2, PDIA3, NUCLEOLIN, CDIPT, SMC3, TMED9, STARD5, PRKDC, COPS7B, RUVBL2, YWHAE, SUN2, VPS33A, RPS21, PRKCSH, SCFD2, RPL7A, RCC2, ATP6V0C, RPS23, PPP1CA, FAM120A, PRKAB1,
TUBB, XPOT, PUF60, HYOU1, A2M, AP3S1, YWHAG, IPO7, FLNA, ITGA3, KRT14, EPS8L3, NUF2, EPRS1, STAU1, AP2B1, CD9, PAICS, SERBP1, CCDC50, CALR, RPS11, ARF4, SSR1, ANXA5,
HNRNPA1, ARL2, SYNCRIP, XPO5, DUSP3, CDC20, ERLIN2, SDF4, CANX, PLEKHA5, GDI2, GLMN, PRKCA, RAP1GDS1, XPNPEP3, ARL1, ANAPC7, PRKAB2, DNAAF5, PLIN3, PPIA, HACD3, APOD, SLC25A6, HNRNPM,
PFKFB2, SNPH, VDAC1, STT3A, CCND1, TLN1, KRT15, PABPC4, CAPZA2, PRMT1, PLA2G4A, CAT, STK3, VAV2, DDX21, CNN2, PSMB4, LARS1, USP9X, CD36, ATG7, APMAP, FANCD2, KIF1A, ARRB1,
VSNL1, CCT3, DARS1, RPS3, RPS26, CAPZB, GOSR1, GANAB, XPO4, USH1C, PSMD2, ECSIT, HMGB1, DDB1, OSBP, NSMCE3, NUMA1, ELMO1, NADSYN1, GPN1, EEF2, PCYOX1, COG6, RABL3, DPP7,
NSF, TP53BP2, LMO7, ENO1, EPS8L2, SNX3, EZR, SNX14, CALCOCO2, ATP1B3, MYO1E, PABPC1, PSMD12, TALDO1, SYNE2, DYNC1LI2, PSMD11, MARK2, DRG1, NAP1L1, CCT7, ATP6V1C2, RABAC1, AP3D1, ARHGAP1,
CLTC, RAC1, SIK2, SEPTIN11, ZW10, ANAPC4, PLEKHG3, KRT9, CDK3, VCP, LIN7C, MRE11, HNRNPU, NPM1, COPG1, HSPA9, EIF3D, SPTBN1, HNRNPA2B1, PSMB1, SPR, CNPY3, EHD4, STRAP, LAMA5,
TUBB4B, GAA, RPL17, RPS10, MVB12A, VPS26A, CAPRIN1, IPO5, ACTB, RABL6, PSMC5, CPNE1, DGKK, IARS1, MIS12, PKM, ARCN1, TAGLN2, CTNNB1, STX5, PRAF2, PPT1, CHD4, SNAP23, LARP1,
STS, ATP6V1H, CUL3, PCNA, RPS18, SMAD4, CKMT1A, STARD10, TNPO1, RPS20, SNX2, ANXA7, RPS4X, RAB19, VAMP8, AIMP1, PRKCD, MYC, VPS37B, ZWINT, RAB23, TANK, FUS, CCDC22, CDK1,
CCT2, EXOC3, ANXA6, AP2A1, LAMC1, EFTUD2, RASL11A, IQGAP3, NUDC, BSG, MAP2K3, LARP4B, SF3B3, TRRAP, TTC39B, MAPK3, NQO2, CTSD, PSMC3, COPS4, SEPTIN14, PSMC6, GEMIN4, TMED10, COG3,
MAN2B1, ANP32A, GNAI3, PSMD4, MARK3, FANCI, SIAE, BCAP29, RPL35A, PFKP, MYH9, ANKRD11, COPG2, MYL6B, TXLNG, COPB2, CHMP1A, PLEKHH1, PFKL, RIMS1, ATP5F1B, SF3B2, FLG2, STOML2, PLEK2,
ADGRE5, ECE1, VPS35, RPL23A, VAPB, TP53I3, PKN1, UBA52, CHMP5, ANAPC13, TMED2, COPA, TOM1, MYOF, RAPGEF4, RPS14, EXOC5, MAP1B, ACOX1, GNE, STX12, CSNK1A1, KARS1, ERGIC3, PSMA3,
TFRC, ANXA3, HSPD1, HNRNPC, ANAPC16, ITGB1, PLEC, EIF2B5, RAB1A, DSP, TGM3, FNBP1L, FLNC, ILKAP, MYH11, SNX12, LIMA1, RALA, TLN2, PHGDH, UNC93B1, EIF3C, DDX20, CD109, PTPN1,
MARK4, TMPO, ANAPC1, RHEB, KLC4, FLII, PSMA4, HCFC1, RAB11B, PIGS, HRNR, TNFAIP8, SMC2, RPL10A, CLU, ACTA2, TSC22D1, UHRF1, CHD3, RPS6, CES2, SEPTIN2, CLPTM1, SRP14, SCFD1,
LAMB2, EIF3B, HNRNPK, KRT18, PLXNB2, JUP, RSF1, PLOD3, EXOC2, SGK3, LASP1, CBS, RTN3, RANBP17, IPCEF1, SERPINA1, KPNB1, ACSL4, MAOA, VPS36, PSMA2, PRPF8, KRT2, GUSB, SEPTIN8,
ATP5F1A, CSE1L, NOMO1, STAM, TPX2, ARL8A, ERLIN1, ARHGEF10L, L1CAM, RPL22, RPS12, VPS33B, AP1M2, SEC22B, PGAM5, HSPB1, SPECC1L, GAPDH, RARS1, LGALS4, NAT10, MSN, STXBP3, EIF3A, MAPK8IP3,
NCAPG, BCAP31, FLOT1, TUBA1B, FLNB, UBA1, DYNC1LI1, ANAPC5, CDK4, GCN1, IST1, ALYREF, GSN, AGR2, G6PD, RAB33B, GNS, HNRNPH1, DDX5, FKBP10, CYP19A1, ANXA1, RHOT1, STK10, TJP1,
PRPS2, PLOD1, PSMC2, KRT6B, GOLPH3, CSNK2A1, VPS37C, PSMD1, RPS19, ECPAS, RACGAP1, AZU1, CCT4, KIF4A, EXOC4, KRT17, KRT16, RPL27, ANXA2, EIF4G1, ELMO3, PODXL2, ATP6V1D, DSG1, RAB11A,
EEF1D, EIF2B3, DDR1, UCHL3, ARHGAP35, LRCH4, PIP4K2C, SGTA, QARS, KTN1, DLAT, AHNAK, PSMD13, PIGT, PPP2CA, CAVIN1, RRBP1, GTF2I, SNX13, AURKA, PRKAG2, PPIB, CKAP4, CCT6A, RPS15A,
CYP11A1, ST13P4, STRN3, EXOC1, RIF1, IPO4, NCEH1, CAMKK2, HNRNPD, NCKAP1, RAN, SEPTIN10, RPS7, SCARB2, TAP2, SCAMP2, SNX4, DLST, FBN1, ACOT11, ATP6V1B2, BLOC1S6, PLA2G4B, RPLP0, RAB21,
VPS28, SEC31A, TP53BP1, PCBP1, PHB1, DNMBP, KIFC1, RBX1, ARG1, RPL13A, SMC1A, KRT1, COMMD3, SWAP70, HSP90AB1, KRT80, TUBA4A, CRTAP, ASPSCR1, TPP1, SUMF1, LRP10, CD44, RPS25, HSP90B1,
TBK1, GOSR2, SRP72, RAB13, SUPT16H, PPL, NEDD4, TRAPPC4, ALDH3A2, COPS5, ARFGEF2, POFUT4, COLGALT1, ATP6AP1, H4C6, NONO, VPS29, LAP3, AURKB, PDS5A, PPP1R7, FNTB, BMP2K, PMF1, COPZ1,
DIDO1, SHB, MTOR, CDC5L, GPRC5A, KRT8, RPL18, TRIM28, RPL4, RPL11, POLR1A, EIF3E, HNRNPF, UNC45A, RPS5, RAB5A, KIF20B, CHP1, TAF1, CAND1, WDR11, GOLGB1, FBXO6, MPO, BUB1B,
UBXN1, FGD4, EXOC7, VPS51, KIF2A, TKFC, RPS6KA6, CADPS2, DNAJC13, HSD17B4, DST, USP8, PDS5B, PRKACA, HDAC6, MAPKAPK3, ADNP, VAMP3, RALB, TXNDC15, GLB1, PPP5C, RAC2, RPS28, DGKQ,
TPR, ARAP1, TBC1D4, EIF3H, SNX1, RPL23, PLEKHA2, RPL37A, RAB35, KRT5, SCAMP1, GIGYF2, STEAP3, TEC, BET1, GBA1, PLS1, SCARB1, YWHAQ, ARL6IP1, TMX3, MAP3K11, GRB2, DYNLL1, USE1,
SETD3, RPL15, BLOC1S5, MYO1F, DNM2, ACSS2, TNIK, HSPA4, P4HA1, STAT3, WASF2, CHMP1B, PRKAG1, ANXA4, SYNJ2BP, LAMP1, RUVBL1, SLC25A33, RINT1, KRT78, SET, SGSH, SGPL1, CAPZA1, PRKAA2,
SNRPD2, DYNC1H1, SMPD1, RMND1, SMAD2, RPL14, BTD, MAPK8, RAB2A, RACK1, EIF3I, SNRPD3, SRP68, STAG1, RPL6
